microRNA set: Ctc1
Species: Mus musculus
Database: miEAA, NPInter mature

microRNAs (2):
mmu-miR-28a-3p, mmu-miR-124-3p
